Organism: Mus musculus
Source: Alliance of Genome Resources disease annotations
Evidence codes: IEA electronic annotation

Associated genes (4):
- Hnrnpab (heterogeneous nuclear ribonucleoprotein A/B): implicated via orthology, IEA based on HRP1 (Sce)
- Hnrnpdl (heterogeneous nuclear ribonucleoprotein D-like): implicated via orthology, IEA based on HNRNPDL (Hsa)
- Msi1 (musashi RNA-binding protein 1): implicated via orthology, IEA based on HRP1 (Sce)
- Msi2 (musashi RNA-binding protein 2): implicated via orthology, IEA based on HRP1 (Sce)

Disease: autosomal dominant limb-girdle muscular dystrophy type 3
An autosomal dominant limb-girdle muscular dystrophy that has material basis in heterozygous mutation in the HNRNPDL gene on chromosome 4q21.
Identifier: DOID:0110306
Synonyms: autosomal dominant limb-girdle muscular dystrophy type 1G; LGMD1G; muscular dystrophy limb-girdle type 1G
Parent terms: is a autosomal dominant limb-girdle muscular dystrophy
